microRNA set: GGUGGUC
Species: Mus musculus
Database: miEAA, miRBase Seed family mature

microRNAs (1):
mmu-miR-323-5p
